Organism: Homo sapiens
Source: DGIdb

Targets (12):
- RELA (RELA proto-oncogene, NF-kB subunit): DTC
- NFKB1 (nuclear factor kappa B subunit 1): DTC
- SMN2 (survival of motor neuron 2, centromeric): DTC
- GLP1R (glucagon like peptide 1 receptor): DTC
- PTGS2 (prostaglandin-endoperoxide synthase 2): inhibitor; ChEMBL
- SMN1 (survival of motor neuron 1, telomeric): DTC
- TP53 (tumor protein p53): DTC
- HTT (huntingtin): DTC
- PTGS1 (prostaglandin-endoperoxide synthase 1): inhibitor; ChEMBL
- NFKB2 (nuclear factor kappa B subunit 2): DTC
- NPC1 (NPC intracellular cholesterol transporter 1): DTC
- RAB9A (RAB9A, member RAS oncogene family): DTC

Compound: INDOPROFEN
